Organism: Rattus norvegicus
Source: miEAA, miRWalk GO mature

microRNAs (5):
- rno-miR-127-3p
- rno-miR-132-3p
- rno-miR-212-3p
- rno-miR-335
- rno-miR-494-3p

microRNA set: GO0030036 actin cytoskeleton organization
